respiratory syncytial virus infectious disease
Danio rerio, Alliance of Genome Resources disease annotations

A viral infectious disease that results in infection located in upper respiratory tract or located in lower respiratory tract, has material basis in Human respiratory syncytial virus (Orthopneumovirus hominis), which is transmitted by droplet spread of nasal secretions from an infected person while coughing or sneezing, or transmitted by contaminated fomites. The infection has symptom runny nose, has symptom fever, has symptom cough, has symptom wheezing, and has symptom respiratory distress.

Identifier: DOID:1273
Synonyms: respiratory syncytial virus; respiratory syncytial virus infection; RSV; RSV infection; RSV infectious disease
Parent terms: is a Pneumovirus Infections; is a Respiratory Tract Infections; is a viral infectious disease
Evidence codes: IEA electronic annotation

Associated genes (43):
- ace2 (angiotensin converting enzyme 2): implicated via orthology, IEA based on ACE2 (Hsa)
- ccr11.1 (chemokine (C-C motif) receptor 11.1): marker via orthology, IEA based on CCR5 (Hsa)
- ccr2 (C-C motif chemokine receptor 2): marker via orthology, IEA based on CCR5 (Hsa)
- cd28 (CD28 molecule): marker via orthology, IEA based on CD28 (Hsa)
- cxcl8a (C-X-C motif chemokine ligand 8a): marker via orthology, IEA based on CXCL8 (Hsa)
- cxcl8b.1 (C-X-C motif chemokine ligand 8b, tandem duplicate 1): marker via orthology, IEA based on CXCL8 (Hsa)
- cxcl8b.3 (C-X-C motif chemokine ligand 8b, tandem duplicate 3): marker via orthology, IEA based on CXCL8 (Hsa)
- gc (GC vitamin D binding protein): implicated via orthology, IEA based on GC (Hsa)
- icam3 (intercellular adhesion molecule 3): marker via orthology, IEA based on ICAM1 (Hsa)
- ifng1 (interferon gamma 1): marker via orthology, IEA based on IFNG (Hsa)
- ifng1r (interferon gamma related): marker via orthology, IEA based on IFNG (Hsa)
- il10 (interleukin 10): marker via orthology, IEA based on IL10 (Hsa)
- il17a/f1 (interleukin 17a/f1): marker via orthology, IEA based on IL17A (Hsa)
- il17a/f3 (interleukin 17a/f3): marker via orthology, IEA based on IL17A (Hsa)
- il6 (interleukin 6 (interferon, beta 2)): marker via orthology, IEA based on IL6 (Hsa)
- irf1b (interferon regulatory factor 1b): marker via orthology, IEA based on Irf1 (Rno)
- marco (macrophage receptor with collagenous structure): implicated via orthology, IEA based on MARCO (Hsa)
- mbl2 (mannose binding lectin 2): marker via orthology, IEA based on SFTPD (Hsa) | implicated via orthology, IEA based on SFTPD (Hsa)
- mhc1uba (major histocompatibility complex class I UBA): marker via orthology, IEA based on HLA-G (Hsa)
- mhc1uma (major histocompatibility complex class I UMA): marker via orthology, IEA based on HLA-G (Hsa)
- mhc1zba (major histocompatibility complex class I ZBA): marker via orthology, IEA based on HLA-G (Hsa)
- mhc1zca (major histocompatibility complex class I ZCA): marker via orthology, IEA based on HLA-G (Hsa)
- mhc1zda (major histocompatibility complex class I ZDA): marker via orthology, IEA based on HLA-G (Hsa)
- mhc1zea (major histocompatibility complex class I ZEA): marker via orthology, IEA based on HLA-G (Hsa)
- mhc1zfa (major histocompatibility complex class I ZFA): marker via orthology, IEA based on HLA-G (Hsa)
- mhc1zja (major histocompatibility complex class I ZJA): marker via orthology, IEA based on HLA-G (Hsa)
- mxa (myxovirus (influenza) resistance A): implicated via orthology, IEA based on MX1 (Hsa)
- mxb (myxovirus (influenza) resistance B): implicated via orthology, IEA based on MX1 (Hsa)
- ngfa (nerve growth factor a (beta polypeptide)): marker via orthology, IEA based on Ngf (Rno)
- ngfb (nerve growth factor b (beta polypeptide)): marker via orthology, IEA based on Ngf (Rno)
- ngfrb (nerve growth factor receptor b): marker via orthology, IEA based on Ngfr (Rno)
- nos2a (nitric oxide synthase 2a, inducible): marker via orthology, IEA based on Nos2 (Rno)
- nos2b (nitric oxide synthase 2b, inducible): marker via orthology, IEA based on Nos2 (Rno)
- rsad2 (radical S-adenosyl methionine domain containing 2): implicated via orthology, IEA based on RSAD2 (Hsa)
- sftpba (surfactant protein Ba): marker via orthology, IEA based on SFTPB (Hsa) | implicated via orthology, IEA based on SFTPB (Hsa)
- sftpbb (surfactant protein Bb): implicated via orthology, IEA based on SFTPB (Hsa) | marker via orthology, IEA based on SFTPB (Hsa)
- tac1 (tachykinin precursor 1): marker via orthology, IEA based on Tac1 (Rno)
- tacr1a (tachykinin receptor 1a): marker via orthology, IEA based on Tacr1 (Rno)
- tacr1b (tachykinin receptor 1b): marker via orthology, IEA based on Tacr1 (Rno)
- tlr4ba (toll-like receptor 4b, duplicate a): implicated via orthology, IEA based on TLR4 (Hsa)
- tlr7 (toll-like receptor 7): marker via orthology, IEA based on TLR7 (Hsa)
- tlr8a (toll-like receptor 8a): implicated via orthology, IEA based on TLR8 (Hsa) | marker via orthology, IEA based on TLR8 (Hsa)
- tlr8b (toll-like receptor 8b): implicated via orthology, IEA based on TLR8 (Hsa) | marker via orthology, IEA based on TLR8 (Hsa)
